Disease: combined oxidative phosphorylation deficiency 36
Species: Danio rerio
Database: Alliance of Genome Resources disease annotations
Description: A combined oxidative phosphorylation deficiency that has material basis in homozygous or compound heterozygous mutation in the MRPS2 gene on chromosome 9q34.3.
Identifier: DOID:0111482
Synonyms: COXPD36; MRPS2-RELATED CONDITION
Parent terms: is a autosomal recessive disease; is a combined oxidative phosphorylation deficiency
Evidence codes: IEA electronic annotation

Associated genes (1):
- mrps2 (mitochondrial ribosomal protein S2): implicated via orthology, IEA based on MRPS2 (Hsa)
